Saccharomyces cerevisiae VL3: curated Gene Ontology annotations
Source: UniProt-GOA
Evidence codes: ISS sequence or structural similarity

signal peptidase activity (molecular function, GO:0009003)
- SEC11 (Signal peptidase complex catalytic subunit SEC11): enables, ISS

tetrahydrofolylpolyglutamate synthase activity (molecular function, GO:0004326)
- MET7 (Folylpolyglutamate synthase): enables, ISS

cytoplasm (cellular component, GO:0005737)
- TDA2 (Topoisomerase I damage affected protein 2): located in, ISS
- MET7: located in, ISS

endoplasmic reticulum membrane (cellular component, GO:0005789)
- SEC11: located in, ISS

mitochondrial inner membrane (cellular component, GO:0005743)
- MET7: located in, ISS

mitochondrial matrix (cellular component, GO:0005759)
- MET7: located in, ISS
